# PMID28766366-Compound-Scheme21Left

Organism: Homo sapiens
Source: DGIdb

Targets (4):
- DYRK3 (dual specificity tyrosine phosphorylation regulated kinase 3): TTD
- DYRK1A (dual specificity tyrosine phosphorylation regulated kinase 1A): TTD
- DYRK2 (dual specificity tyrosine phosphorylation regulated kinase 2): TTD
- DYRK1B (dual specificity tyrosine phosphorylation regulated kinase 1B): TTD
